microRNA set: regulation of circadian rhythm (GO:0042752)
Species: Sus scrofa
Database: miEAA, GO Annotations indirect mature

microRNAs (1):
ssc-miR-130b-3p
